Organism: Mus musculus
Source: Gene Ontology annotations
Aspect: biological process
Evidence codes: IMP mutant phenotype; ISO sequence orthology

Genes annotated directly (3):
- Ccl2 (C-C motif chemokine ligand 2): involved in, IMP PMID:14566334
- Ccr2 (C-C motif chemokine receptor 2): involved in, IMP PMID:14566334
- Pla2g5 (phospholipase A2, group V): involved in, IMP PMID:20432503; ISO

GO term: positive regulation of immune complex clearance by monocytes and macrophages
Any process that increases the rate, frequency, or extent of the process of immune complex clearance by monocytes or macrophages.
Identifier: GO:0090265
Parent terms: is a positive regulation of immune effector process; is a regulation of immune complex clearance by monocytes and macrophages
Regulates: positively regulates immune complex clearance by monocytes and macrophages
